Gene list: early endosome membrane (GO:0031901)
Species: Caenorhabditis elegans
Database: WormEnrichr library Coexpression Predicted GO Cellular Component 2018
Set type: genes predicted for the term from their co-expression with genes already linked to it

Genes (133):
aak-1, abi-1, acly-2, acs-4, aka-1, alx-1, ape-1, apr-1, atx-2, atx-3, bath-44, C32D5.11, C33A11.2, car-1, ccct-1, cdk-12, ced-3, cgh-1, chc-1, chl-1, clh-5, clk-2, cpar-1, cye-1, cyld-1,
dab-1, dgtr-1, dog-1, ebp-2, efa-6, egl-27, ego-2, eif-2A, etr-1, F22G12.4, F26F2.7, fcho-1, frm-4, fzr-1, gei-17, gla-3, gld-1, gld-3, gld-4, glh-2, glp-1, gtbp-1, him-6, hmp-2, hpo-11,
hrde-1, ima-2, inpp-5K, itsn-1, kca-1, lat-1, let-711, lin-41, lip-1, lst-4, luc-7L3, marc-6, mes-1, mex-1, mex-5, mre-11, mrp-4, nfx-1, nhl-2, noca-1, npp-9, nprt-1, ntl-9, num-1, oma-2,
pad-1, parp-1, phkb-1, piki-1, pis-1, pitr-1, plx-1, ppk-3, pqn-59, psme-4, ptc-1, puf-5, puf-8, rab-11.1, rab-33, rabx-5, ret-1, rme-1, rme-2, rme-4, rnp-8, rrf-2, scrm-1, sec-16A.1, sec-31,
sel-5, sel-8, skn-1, sms-1, sumv-1, sumv-2, supr-1, T26A8.4, taf-6.2, tat-1, tbc-2, top-3B, uba-1, ubc-20, ubxn-3, unc-60, usip-1, vab-1, vbh-1, vps-15, vps-16, vps-32.1, vps-35, wago-1, wdr-5.3,
wee-1.3, wip-1, wrn-1, xpo-1, zfp-1, zyg-11, zyg-8, zyg-9
